GO term: retrograde transport, endosome to Golgi
Species: Caenorhabditis elegans
Database: Gene Ontology annotations
Description: The directed movement of membrane-bounded vesicles from endosomes back to the trans-Golgi network where they are recycled for further rounds of transport.
Identifier: GO:0042147
Synonyms: retrograde (endosome to Golgi) transport
Parent terms: is a endosomal transport; is a cytosolic transport
Child terms with annotated genes: early endosome to Golgi transport (5); late endosome to Golgi transport (1)
Aspect: biological process
Evidence codes: IBA biological aspect of ancestor; IEA electronic annotation; IMP mutant phenotype; ISS sequence or structural similarity; NAS non-traceable author statement

Genes annotated directly (12):
- hsp-1 (Heat shock protein hsp-1): involved in, IMP PMID:19763082
- R06F6.8 (Guanine nucleotide exchange factor subunit R06F6.8): involved in, ISS; IBA
- rme-8 (J domain-containing protein): involved in, IMP PMID:19763082
- snx-1 (PX domain-containing protein): involved in, IMP PMID:19763082; IBA; IEA
- tbc-1 (TBC1 domain family member 23): involved in, IEA; IBA
- vps-29 (Vacuolar protein sorting-associated protein 29): involved in, IEA; IBA
- vps-35 (Vacuolar protein sorting-associated protein 35): involved in, IEA; IBA
- vps-50 (Vps54_N domain-containing protein): involved in, IEA
- vps-51 (Vacuolar protein sorting-associated protein 51 homolog): involved in, NAS PMID:21613545; IBA
- vps-52 (Vacuolar protein sorting-associated protein 52 homolog): involved in, NAS PMID:21613545; IBA
- vps-53 (Vacuolar protein sorting-associated protein 53 homolog): involved in, NAS PMID:21613545; IEA; IBA
- vps-54 (Vacuolar protein sorting-associated protein 54): involved in, NAS PMID:21613545; IEA; IBA

Genes annotated directly: involved in, IBA (15):
- C30B5.2 (Vacuolar protein sorting-associated protein 55 homolog)
- C52B9.4 (GOST seven transmembrane domain-containing protein)
- ddl-2 (WASH complex subunit homolog 1)
- M01F1.9 (Arrestin_N domain-containing protein)
- mon-2 (Monensin-resistant homolog 2)
- pad-1 (Protein pad-1)
- rab-6.1 (Ras-related protein rab-6.1)
- rab-6.2 (Ras-related protein rab-6.2)
- rbg-3 (Rab-GAP TBC domain-containing protein)
- soap-1 (HEAT repeat-containing protein 5B)
- T19A6.1 (PQ-loop repeat-containing protein 1)
- tbc-10 (Rab-GAP TBC domain-containing protein)
- vps-26 (Vacuolar protein sorting-associated protein 26)
- vti-1 (t-SNARE coiled-coil homology domain-containing protein)
- Y74C10AL.2 (Transmembrane protein 50A)

Complexes and other annotated entities (1):
- GARP tethering complex: involved in, NAS PMID:21613545

Further genes annotated to more specific terms (5):
- snx-3 (Sorting nexin-3)
- trpp-9 (Trafficking protein particle complex subunit 9)
- sedl-1 (putative trafficking protein particle complex subunit 2)
- trpp-10 (Trafficking protein particle complex subunit 10;Trafficking protein particle complex subunit TRAPPC10/Trs130 N-terminal domain-containing protein)
- T10F2.5 (Trafficking protein particle complex subunit 2-like protein)
